Disease: ectropion
Species: Rattus norvegicus
Database: Rat Genome Database disease ontology annotations
Description: The turning outward (eversion) of the edge of the eyelid, resulting in the exposure of the palpebral conjunctiva. (Dorland, 27th ed)
Identifier: DOID:1570
Synonyms: ectropion of eyelid; ectropions; everted margin
Parent terms: is a eyelid disease
Child terms with annotated genes: blepharocheilodontic syndrome (2); Paralytic Ectropion (1)
Evidence codes: ISO sequence orthology

Genes annotated directly (4):
- Abca12 (ATP binding cassette subfamily A member 12): ISO from ClinVar PMID:19664001
- Alox12b (arachidonate 12-lipoxygenase, 12R type): ISO from ClinVar PMID:25741868
- Ets1 (ETS proto-oncogene 1, transcription factor): ISO from ClinVar PMID:25741868
- Kmt2d (lysine methyltransferase 2D): ISO from ClinVar PMID:25741868

Further genes annotated to more specific terms (3):
Cdh1, Ctnnd1, Pmpca
